Organism: Homo sapiens
Source: Harmonizome dataset GeneRIF Biological Term Annotations
Set type: biological term
Association: gene-biological term associations from literature-supported statements describing functions of genes
Measurement: association by literature curation

Genes (17):
APOE, BAK1, BAX, CD163, CD38, CDH1, COL2A1, FOXP3, GNAQ, ILK, ITCH, KRAS, LPA, PRNP, TGFB1, TNFRSF11B, TTR

Gene list: longstanding
